DG(14:0/0:0/22:1n9)
Homo sapiens, Harmonizome dataset HMDB Metabolites of Enzymes

Link: http://www.hmdb.ca/metabolites/HMDB55965
Set type: metabolite
Association: protein-metabolite associations by manual literature curation
Measurement: association by literature curation

Genes (108):
- AGK (acylglycerol kinase)
- AKAP13 (A-kinase anchoring protein 13)
- ARAF (A-Raf proto-oncogene, serine/threonine kinase)
- ARHGAP29 (Rho GTPase activating protein 29)
- ARHGAP45 (Rho GTPase activating protein 45)
- ARHGEF2 (Rho/Rac guanine nucleotide exchange factor 2)
- ARHGEF28 (Rho guanine nucleotide exchange factor 28)
- AWAT1 (acyl-CoA wax alcohol acyltransferase 1)
- AWAT2 (acyl-CoA wax alcohol acyltransferase 2)
- BRAF (B-Raf proto-oncogene, serine/threonine kinase)
- CDC42BPA (CDC42 binding protein kinase alpha)
- CDC42BPB (CDC42 binding protein kinase beta)
- CDC42BPG (CDC42 binding protein kinase gamma)
- CDIPT (CDP-diacylglycerol--inositol 3-phosphatidyltransferase)
- CDS1 (CDP-diacylglycerol synthase 1)
- CDS2 (CDP-diacylglycerol synthase 2)
- CEL (carboxyl ester lipase)
- CHPT1 (choline phosphotransferase 1)
- CIT (citron rho-interacting serine/threonine kinase)
- DAGLA (diacylglycerol lipase alpha)
- DAGLB (diacylglycerol lipase beta)
- DEF8 (differentially expressed in FDCP 8 homolog)
- DGAT1 (diacylglycerol O-acyltransferase 1)
- DGAT2 (diacylglycerol O-acyltransferase 2)
- DGAT2L6 (diacylglycerol O-acyltransferase 2 like 6)
- DGKA (diacylglycerol kinase alpha)
- DGKB (diacylglycerol kinase beta)
- DGKD (diacylglycerol kinase delta)
- DGKE (diacylglycerol kinase epsilon)
- DGKG (diacylglycerol kinase gamma)
- DGKH (diacylglycerol kinase eta)
- DGKI (diacylglycerol kinase iota)
- DGKK (diacylglycerol kinase kappa)
- DGKQ (diacylglycerol kinase theta)
- GAL3ST1 (galactose-3-O-sulfotransferase 1)
- GMIP (GEM interacting protein)
- KSR1 (kinase suppressor of ras 1)
- KSR2 (kinase suppressor of ras 2)
- LIPC (lipase C, hepatic type)
- LIPE (lipase E, hormone sensitive type)
- LIPF (lipase F, gastric type)
- LIPG (lipase G, endothelial type)
- LPL (lipoprotein lipase)
- MOGAT1 (monoacylglycerol O-acyltransferase 1)
- MOGAT2 (monoacylglycerol O-acyltransferase 2)
- MOGAT3 (monoacylglycerol O-acyltransferase 3)
- MYO9B (myosin IXB)
- PCYT1A (phosphate cytidylyltransferase 1A, choline)
- PGS1 (phosphatidylglycerophosphate synthase 1)
- PITPNM1 (phosphatidylinositol transfer protein membrane associated 1)
- PLCB1 (phospholipase C beta 1)
- PLCB2 (phospholipase C beta 2)
- PLCB3 (phospholipase C beta 3)
- PLCB4 (phospholipase C beta 4)
- PLCD1 (phospholipase C delta 1)
- PLCD3 (phospholipase C delta 3)
- PLCD4 (phospholipase C delta 4)
- PLCE1 (phospholipase C epsilon 1)
- PLCG1 (phospholipase C gamma 1)
- PLCG2 (phospholipase C gamma 2)
- PLCH1 (phospholipase C eta 1)
- PLCH2 (phospholipase C eta 2)
- PLCZ1 (phospholipase C zeta 1)
- PLEKHM1 (pleckstrin homology and RUN domain containing M1)
- PLEKHM3 (pleckstrin homology domain containing M3)
- PLPP1 (phospholipid phosphatase 1)
- PLPP2 (phospholipid phosphatase 2)
- PLPP3 (phospholipid phosphatase 3)
- PNLIP (pancreatic lipase)
- PNLIPRP1 (pancreatic lipase related protein 1)
- PNLIPRP2 (pancreatic lipase related protein 2 (gene/pseudogene))
- PNLIPRP3 (pancreatic lipase related protein 3)
- PNPLA2 (patatin like domain 2, triacylglycerol lipase)
- PNPLA3 (patatin like domain 3, 1-acylglycerol-3-phosphate O-acyltransferase)
- PNPLA4 (patatin like domain 4, phospholipase and triacylglycerol lipase)
- PRKCA (protein kinase C alpha)
- PRKCB (protein kinase C beta)
- PRKCD (protein kinase C delta)
- PRKCE (protein kinase C epsilon)
- PRKCG (protein kinase C gamma)
- PRKCH (protein kinase C eta)
- PRKCI (protein kinase C iota)
- PRKCQ (protein kinase C theta)
- PRKCZ (protein kinase C zeta)
- PRKD1 (protein kinase D1)
- PRKD2 (protein kinase D2)
- PRKD3 (protein kinase D3)
- RAF1 (Raf-1 proto-oncogene, serine/threonine kinase)
- RAPGEF2 (Rap guanine nucleotide exchange factor 2)
- RASGRP1 (RAS guanyl releasing protein 1)
- RASGRP2 (RAS guanyl releasing protein 2)
- RASGRP4 (RAS guanyl releasing protein 4)
- RASSF1 (Ras association domain family member 1)
- ROCK1 (Rho associated coiled-coil containing protein kinase 1)
- ROCK2 (Rho associated coiled-coil containing protein kinase 2)
- SGMS1 (sphingomyelin synthase 1)
- SGMS2 (sphingomyelin synthase 2)
- SLC27A1 (solute carrier family 27 member 1)
- STAC3 (SH3 and cysteine rich domain 3)
- TNS2 (tensin 2)
- TRPC3 (transient receptor potential cation channel subfamily C member 3)
- TRPC6 (transient receptor potential cation channel subfamily C member 6)
- TRPC7 (transient receptor potential cation channel subfamily C member 7)
- UNC13A (unc-13 homolog A)
- UNC13B (unc-13 homolog B)
- UNC13C (unc-13 homolog C)
- VAV2 (vav guanine nucleotide exchange factor 2)
- VAV3 (vav guanine nucleotide exchange factor 3)
